Charcot-Marie-Tooth disease axonal type 2O
Danio rerio, Alliance of Genome Resources disease annotations

A Charcot-Marie-Tooth disease type 2 that has material basis in heterozygous mutation in the DYNC1H1 gene on chromosome 14q32.

Identifier: DOID:0110175
Synonyms: autosomal dominant Charcot-Marie-Tooth disease type 2O; Charcot-Marie-Tooth disease, axonal, autosomal dominant, type 2O; Charcot-Marie-Tooth neuropathy, axonal, type 2O; CMT2O
Parent terms: is a Charcot-Marie-Tooth disease type 2; is a autosomal dominant disease
Evidence codes: IEA electronic annotation

Associated genes (1):
- dync1h1 (dynein, cytoplasmic 1, heavy chain 1): implicated via orthology, IEA based on DYN1 (Sce), DYNC1H1 (Hsa), Dync1h1 (Mmu)
